Organism: Homo sapiens
Source: ChEA3 tissue library, ovary
Content: genes co-expressed with the factor in samples of this tissue

Co-expressed genes (300):
AGO3, SFT2D2, LPP, TCP11L2, MARCHF1, FRK, UBN2, FGL2, RASEF, ZNF678, PLXDC2, BIRC6, DCAF8, ATP9B, MGA, PHC3, KMT2C, AKAP9, ATF7IP, ZBTB20, ADAMTSL3, ZNF704, FAM241A, PEAK1, POLR1HASP,
PATJ, MORC4, ZNF506, ATM, CYSLTR1, RPAP2, PLCG2, ZBED6, INO80D, SCAI, INTU, NR2C2, ZC3H6, AP000769.1, BLOC1S6, SPG11, NOPCHAP1, ODF2L, TBC1D8B, PCMTD1, SZT2, CEP350, TIGD1, ZBTB41, FAM228B,
ASH1L, ZNF264, ZNF445, ZNF471, MDM4, FSIP2, KLHL24, RC3H1, RBM12B, ZFP14, PBX1, SMAD2, SYNE2, HLA-DQA1, SLC9A4, KIAA1328, ZNF397, LPAR6, MPV17L, ZNF43, VPS13C, ASB3, MACF1, ZNF623, ZNF518A,
TMEM45A, XIAP, ZNF117, APOL4, ZNF33A, B4GALNT2, TRIM38, REL, BAZ2B, MIPOL1, ZNF493, ZNF528, VCPIP1, PRR14L, RIF1, RICTOR, CREBRF, ZBTB10, NSD1, ZNF844, WDPCP, TSNAX, STAT2, PEX26, ARID4B,
ZNF354B, VPS13D, SSTR2, ZNF37BP, RP11-613E4.5, CCDC122, ZNF254, STEAP2, MTCYBP5, ZSCAN30, PHIP, AVL9, CDH11, EPC1, GAB1, ZNF66, KCTD12, NKTR, RP11-124L9.2, CLN5, CDKL5, SOD2, HOOK3, AKR1B15, SUCO,
AC003989.3, SCAND2P, ZNF26, RP11-586D19.1, TFEC, CYP3A5, CFAP69, TMEM212, NEDD4, AC024067.1, EIF4A2, UBR2, ZNF91, USP34, THADA, ZNF37A, CHD2, PPP1R11P2, KANSL1L, ZNF737, REV3L, KPNA5, ESR1, TRIM69, USP37,
YIPF4, GLRX3P2, HELB, BRWD1, TPRXL, ALG10B, CCDC187, ZNF587, RP1-34L19.1, ZNF891, XAF1, VDAC1P12, SHPRH, CHL1, ATP2B4, ZC3H11D, LOC100421166, MRTFB, MTND2P2, RP11-403E24.1, AHR, ZKSCAN1, CYBB, ZNF208, NIPBL,
PEX1, CARF, SCAF11, PPP1R9A, MBOAT1, MTND5P16, ZNF780B, ZNF674, PROP1, AHNAK, METTL2B, KIAA1217, ZNF101, HAPSTR1, RP11-359I18.1, PBRM1, MTRFR, ABCC9, TRPS1, IRF2BP2, TARBP1, ALMS1, PDZD2, ZNF614, RBM43,
SOS1, FAM221A, RP11-277I20.2, RGS8, SLC35E3, SOX5P1, AC092646.1, STK33, TAOK1, ASTN2, FBXO21, DDX6, AC002429.4, ADAM32, SULF1, PLEKHG3, CLEC2D, LIFR, ZNF292, ACTN4P2, TCF4, ZNF280D, TAS2R4, RP11-462H3.2, ZNF426,
ZNF8, RP11-580P21.1, PUS7L, BLTP1, RO60, DENND11, SEPTIN7P6, CEP68, RSBN1, ZNF562, ZNF268, AC104058.1, FGD4, SSBP2, SCIMP, VN1R20P, SLC33A1, RP3-389A20.2, RP11-96J15.1, OR4Q2, TPRX1P1, CH507-210P18.3, ZNF154, RPL12P5, RP1-48J14.1,
TAS2R60, THUMPD1, ZNF615, TMEM106B, MTND5P26, AC026248.1, CFLAR, AC013286.1, ENTPD4, MYO9A, SACK1A, MAB21L3, GTF2I, TOGARAM2, ZNF808, TXNIP, ZNF772, RP11-822E23.4, KDM7A, AL354822.1, USP54, VPS13B, SESN3, ZNF546, MKLN1,
CXCL12, ZNF436, HMGB1P35, RP11-311B14.1, RBMS1P1, AC159540.14, KLRD1, HSPE1P13, MTRF1LP2, RNF152, RP11-144O23.22, ZNF788P, ZNF708, DDX17, ZBTB44, KIDINS220, HINT1P2, RP11-597A11.3, BICRAL, REST, ZFX, LRRC57, GBGT1, HOXC12, NDUFB4P6

Transcription factor: ZBTB37 (zinc finger and BTB domain containing 37)
